Organism: Sus scrofa
Source: Gene Ontology annotations
Aspect: biological process
Evidence codes: IBA biological aspect of ancestor; IEA electronic annotation

Genes annotated directly (1):
- CTNS (cystinosin, lysosomal cystine transporter): involved in, IBA; IEA

Further genes annotated to more specific terms (8):
- AP3D1 (adaptor related protein complex 3 subunit delta 1)
- MFSD1 (major facilitator superfamily domain containing 1)
- SLC15A4 (solute carrier family 15 member 4)
- SLC17A9 (solute carrier family 17 member 9)
- SLC30A2 (solute carrier family 30 member 2)
- SLC45A1 (solute carrier family 45 member 1)
- SLC66A1 (solute carrier family 66 member 1)
- TMEM44 (transmembrane protein 44)

GO term: vacuolar transmembrane transport
The process in which a solute is transported from one side of the vacuolar membrane to the other.
Identifier: GO:0034486
Synonyms: vacuolar membrane transport
Parent terms: is a transmembrane transport
Child terms with annotated genes: amino acid transmembrane export from vacuole (3); zinc ion import into lysosome (2); purine nucleotide import into lysosome (1); transmembrane transport from lysosomal lumen to cytosol (2)
